Organism: Homo sapiens
Source: Enrichr library Rummagene transcription factors
Set type: gene sets mined from supplementary tables of open-access papers
Resource: https://rummagene.com/

Genes (50):
- RAB3IP (RAB3A interacting protein)
- CFTR (CF transmembrane conductance regulator)
- SOX4 (SRY-box transcription factor 4)
- SLC37A1 (solute carrier family 37 member 1)
- DIO2 (iodothyronine deiodinase 2)
- EPHA2 (EPH receptor A2)
- MICAL2 (microtubule associated monooxygenase, calponin and LIM domain containing 2)
- ANXA3 (annexin A3)
- RUVBL2 (RuvB like AAA ATPase 2)
- SLC2A1 (solute carrier family 2 member 1)
- PIK3AP1 (phosphoinositide-3-kinase adaptor protein 1)
- RELB (RELB proto-oncogene, NF-kB subunit)
- PLAU (plasminogen activator, urokinase)
- GNPDA1 (glucosamine-6-phosphate deaminase 1)
- CALD1 (caldesmon 1)
- LIPG (lipase G, endothelial type)
- ITPR1 (inositol 1,4,5-trisphosphate receptor type 1)
- NAMPT (nicotinamide phosphoribosyltransferase)
- RNF19B (ring finger protein 19B)
- CBFB (core-binding factor subunit beta)
- RFFL (ring finger and FYVE like domain containing E3 ubiquitin protein ligase)
- FOXO1 (forkhead box O1)
- BTC (betacellulin)
- GZMH (granzyme H)
- PHLDA1 (pleckstrin homology like domain family A member 1)
- TMPRSS3 (transmembrane serine protease 3)
- RUVBL1 (RuvB like AAA ATPase 1)
- ASPH (aspartate beta-hydroxylase)
- PLEKHG6 (pleckstrin homology and RhoGEF domain containing G6)
- PRSS22 (serine protease 22)
- TKT (transketolase)
- AHCY (adenosylhomocysteinase)
- HILPDA (hypoxia inducible lipid droplet associated)
- PELI1 (pellino E3 ubiquitin protein ligase 1)
- MICB (MHC class I polypeptide-related sequence B)
- GZMB (granzyme B)
- PSAT1 (phosphoserine aminotransferase 1)
- LRIG1 (leucine rich repeats and immunoglobulin like domains 1)
- CAD (carbamoyl-phosphate synthetase 2, aspartate transcarbamylase, and dihydroorotase)
- RAB25 (RAB25, member RAS oncogene family)
- MECOM (MDS1 and EVI1 complex locus)
- SORD (sorbitol dehydrogenase)
- GART (phosphoribosylglycinamide formyltransferase, phosphoribosylglycinamide synthetase, phosphoribosylaminoimidazole synthetase)
- PRELID2 (PRELI domain containing 2)
- S100A11 (S100 calcium binding protein A11)
- TMTC2 (transmembrane O-mannosyltransferase targeting cadherins 2)
- LAMB3 (laminin subunit beta 3)
- MICA (MHC class I polypeptide-related sequence A)
- EPHB2 (EPH receptor B2)
- CDC42EP5 (CDC42 effector protein 5)

Set: PMC4060771-170289.f1.pdf-309-KLF6 KLF6
Study: PMC4060771
